G02030ZB
Homo sapiens, Harmonizome dataset GlyGen Glycosylated Proteins

Link: https://glygen.org/glycan/G02030ZB
Set type: glycan
Association: protein-ligand (chemical) associations curated from protein association studies
Measurement: association by literature curation

Genes (86):
A2M, ACE2, AFP, AHSG, ALCAM, AMBP, ANGPTL6, ANO6, AOC3, ASPN, AZGP1, BGN, BTN1A1, C1R, C2, C5, CALU, CAT, CD36, CD44, CD59, CDH5, CHRDL2, CLU, COL12A1,
COL6A2, COMP, CP, CRYBG1, CSN1S1, CTSC, DCN, EFNA3, EGFR, EPG5, F2, FBN1, FMOD, FN1, GOLM1, GYPA, HP, HPX, IGHA1, IGHA2, IGHD, IGHE, IGHG1, IGHG2, IGHG3,
IGHG4, IGHM, ITIH4, JCHAIN, KLK3, LAMB1, LAMP1, LAMP2, LRP1, LTF, LUM, MAST1, MEGF8, MERTK, MMRN1, MSLN, MUC5B, NAV2, OLFML3, PCSK2, PIGR, PIP, POSTN, PPP6R3, PRELP,
PTGDS, SERPINA1, SERPINA6, SERPIND1, SERPING1, ST3GAL6, THBS1, TIMP1, TRPC6, VTN, VWF
